Organism: Homo sapiens
Source: Alliance of Genome Resources disease annotations
Evidence codes: IAGP association of genotype and phenotype; IEA electronic annotation; IEP expression pattern; IMP mutant phenotype

Associated genes (37):
- ACVR1 (activin A receptor type 1): implicated, IAGP PMID:33443061
- ADIPOQ (adiponectin, C1Q and collagen domain containing): implicated, IAGP PMID:22553514
- ADRB2 (adrenoceptor beta 2): implicated, IAGP PMID:16785856
- APOE (apolipoprotein E): implicated, IAGP PMID:17706090
- ASB10 (ankyrin repeat and SOCS box containing 10): implicated, IAGP
- BDNF (brain derived neurotrophic factor): marker, IEP PMID:21076359
- CAV1 (caveolin 1): implicated, IAGP PMID:24572674; IAGP PMID:20835238
- CAV2 (caveolin 2): implicated, IAGP PMID:24572674
- CDKN1A (cyclin dependent kinase inhibitor 1A): implicated, IAGP PMID:14738489
- COL6A3 (collagen type VI alpha 3 chain): implicated, IAGP PMID:34143713
- CYP1B1 (cytochrome P450 family 1 subfamily B member 1): implicated, IAGP PMID:18483560; IAGP PMID:18055790; IAGP PMID:17563717; 1 more
- EDN1 (endothelin 1): marker, IEP PMID:22406080
- EFEMP1 (EGF-like fibulin extracellular matrix protein 1): implicated, IAGP
- ELN (elastin): marker, IEP PMID:1526740
- ESR2 (estrogen receptor 2): implicated, IAGP PMID:20399928; IAGP PMID:18195227
- GLUL (glutamate-ammonia ligase): marker, IEP PMID:22974818
- GSTM1 (glutathione S-transferase mu 1): implicated, IAGP PMID:11040079
- GSTT1 (glutathione S-transferase theta 1): implicated, IAGP PMID:23747403
- GUCY1A1 (guanylate cyclase 1 soluble subunit alpha 1): implicated via orthology, IEA based on Gucy1a1 (Mmu)
- LAMB2 (laminin subunit beta 2): implicated, IAGP PMID:34143713
- LOXL1 (lysyl oxidase like 1): implicated, IAGP PMID:19098994
- MBL2 (mannose binding lectin 2): marker, IEP PMID:22335808
- MMP1 (matrix metallopeptidase 1): implicated, IAGP PMID:23441116
- MYOC (myocilin): marker, IEP PMID:20179615 | implicated, IAGP PMID:11595024; IAGP PMID:16431959; IAGP PMID:9535666; 15 more
- NOS3 (nitric oxide synthase 3): implicated, IAGP PMID:22561696; IAGP PMID:21670344; IAGP PMID:19815736; 3 more
- NTF4 (neurotrophin 4): implicated, IAGP
- NTM (neurotrimin): implicated, IAGP PMID:22661486
- OGG1 (8-oxoguanine DNA glycosylase): implicated, IAGP PMID:23499241
- OPA1 (OPA1 mitochondrial dynamin like GTPase): marker, IEP PMID:21552501
- OPTN (optineurin): implicated, IAGP PMID:15226658; IAGP PMID:15557444; IAGP
- PON1 (paraoxonase 1): implicated, IAGP PMID:22553514
- SOD2 (superoxide dismutase 2): implicated, IAGP PMID:23638916
- THBS1 (thrombospondin 1): implicated, IAGP PMID:34143713
- TLR4 (toll like receptor 4): implicated, IAGP PMID:22831837
- TNF (tumor necrosis factor): implicated, IAGP PMID:15557444
- TP53 (tumor protein p53): implicated, IAGP PMID:23049825
- WDR36 (WD repeat domain 36): implicated, IAGP PMID:15677485; IAGP PMID:16723468; IAGP

Shown not to apply (13):
- CDKN1A : not implicated, IAGP PMID:15807891
- CAV1 : not implicated, IAGP PMID:22876122
- NOS3 : not implicated, IAGP PMID:21245953
- OPTN : not implicated, IAGP PMID:19172505
- LOXL1 : not implicated, IAGP PMID:18223248
- MMP1 : not implicated, IAGP PMID:20808730
- APOE : not implicated, IAGP PMID:15525904
- GSTM1 : not implicated, IAGP PMID:12873455
- MYOC : not implicated, IAGP PMID:12215093
- MMP9 (matrix metallopeptidase 9): not implicated, IAGP PMID:20808730
- GSTT1 : not implicated, IAGP PMID:23827458; IAGP PMID:23206929
- OPA1 : not implicated, IAGP PMID:17188046; IAGP PMID:16785854; IAGP PMID:18079692
- WDR36 : not implicated, IAGP PMID:16876519

Further genes annotated to more specific terms (1):
- PAX6 (paired box 6)

Disease: primary open angle glaucoma
An open-angle glaucoma that is characterized by the absence of any apparent obstruction of aqueous outflow through the trabecular meshwork with gonioscopy, but often with elevated intraocular pressure.
Identifier: DOID:1070
Synonyms: chronic simple glaucoma; POAG
Parent terms: is a open-angle glaucoma
Child terms with annotated genes: juvenile glaucoma (2)
